# meiotic sister chromatid cohesion, centromeric

Organism: Candida albicans SC5314
Source: Gene Ontology annotations
Aspect: biological process
Evidence codes: IBA biological aspect of ancestor

The cell cycle process in which centromeres of sister chromatids are joined during meiosis.

Genes annotated directly (2):
- BUB1 (protein kinase): involved in, IBA
- TPD3 (protein phosphatase 2A structural subunit): involved in, IBA

Further genes annotated to more specific terms (2):
PPH21, CDC5

Identifier: GO:0051754
Synonyms: centromeric meiotic sister chromatin cohesion; meiotic sister chromatid cohesion at centromere; sister chromatid cohesion at centromere at meiosis I
Parent terms: is a meiotic sister chromatid cohesion; is a centromeric sister chromatid cohesion
Child terms with annotated genes: maintenance of meiotic sister chromatid cohesion, centromeric (4)
